SMAD1
Homo sapiens, Enrichr library Transcription Factor PPIs

Set type: proteins that physically interact with the named protein or belong to its complex

Genes (192):
ACVR1, AKR1B1, ANKRD27, AP2A2, APP, AR, ARHGEF6, ARID1A, ARL4D, BACH1, BMP7, BMPR1A, BMPR1B, BTBD2, BTG2, CAMSAP1, CCNC, CCNT1, CDK7, CDK8, CDK9, CHMP3, CILK1, COL3A1, COL4A1,
COL5A1, CREBBP, DDX5, DVL1, ECSIT, EIF2AK4, EIF4ENIF1, ELP3, EP300, ERBIN, ERCC3, EWSR1, FBXL12, FBXO30, FHL5, FOXG1, FOXO3, FRZB, GATA4, GDF6, GJB6, GLI3, GMEB1, GSC, GSK3B,
HBP1, HDAC1, HDAC7, HGS, HIPK2, HMGA2, HOXA13, HOXA5, HOXC8, ING2, INPP4A, IRF2BP1, KAT2A, KAT2B, KDM6B, KLF10, LEF1, LEMD3, MAP2K3, MAP3K7, MAPK1, MAST4, MBD1, MECOM, MED15,
MED24, MED6, MEN1, MGA, MRTFB, MXI1, MYOD1, NAT9, NEDD4, NEDD9, NEUROG1, NOTCH2, NUP214, OAZ1, OAZ3, PAK1, PARD3B, PAX6, PDLIM7, PEX6, PIAS1, PIAS4, PIGQ, PLEKHB1, PPM1A,
PREB, PSMB4, PSMC3, PSMD1, PSMD11, PUM1, RAB2B, RAB30, RAB34, RAB38, RAB3B, RAB6B, RAC2, RAN, RAP2A, RASD2, RASL12, RFX1, RHEBL1, RHOG, RPS27A, RUNX1, RUNX2, RUNX3, SF3B1,
SF3B2, SKI, SKIL, SMAD2, SMAD3, SMAD4, SMAD5, SMAD6, SMAD7, SMAD9, SMARCD3, SMARCE1, SMURF1, SMURF2, SNIP1, SNRNP70, SNX6, SOX5, SQSTM1, SS18L1, STARD13, STAT3, STUB1, SUV39H1, SUV39H2,
TBX20, TCF20, TGFBR1, TGIF1, TNNT1, TOB1, TP53, TRIP6, TTF1, TTF2, TUBA4A, UBA52, UBC, UBE2Z, UBXN1, UCHL3, UHMK1, USP15, USP45, USP9X, VCP, VEPH1, WWP1, XPC, XPO1,
YAP1, YY1, ZBTB44, ZCCHC12, ZDHHC3, ZEB1, ZEB2, ZFYVE16, ZMYM2, ZNF251, ZNF423, ZNF510, ZNF512B, ZNF521, ZNF76, ZNF8, ZSCAN4
